serotonin binding
Caenorhabditis elegans, Gene Ontology annotations

Binding to serotonin (5-hydroxytryptamine), a monoamine neurotransmitter occurring in the peripheral and central nervous systems, also having hormonal properties.

Identifier: GO:0051378
Synonyms: 5-hydroxytryptamine binding
Parent terms: is a cation binding; is a amine binding; is a heterocyclic compound binding
Aspect: molecular function
Evidence codes: IBA biological aspect of ancestor; IDA direct assay

Genes annotated directly (2):
- mod-5 (Transporter): enables, IBA
- mod-1 (Serotonin-gated chloride channel mod-1): enables, IDA PMID:12783521
